Organism: Homo sapiens
Source: Alliance of Genome Resources disease annotations
Evidence codes: IAGP association of genotype and phenotype

Associated genes (1):
- STT3B (STT3 oligosaccharyltransferase complex catalytic subunit B): implicated, IAGP

Disease: congenital disorder of glycosylation Ix
A congenital disorder of glycosylation I that is characterized by intrauterine growth retardation, microcephaly, failure to thrive, developmental delay, intellectual disability, hypotonia, seizures, optic nerve atrophy and respiratory difficulties and has material basis in homozygous mutation in the STT3B gene on chromosome 3p23.
Identifier: DOID:0080573
Synonyms: CDG1X; CDG Ix; CDGIx; congenital disorder of glycosylation 1x; congenital disorder of glycosylation type 1X; congenital disorder of glycosylation, type Ix
Parent terms: is a congenital disorder of glycosylation type I; is a autosomal recessive disease; is a thrombocytopenia
